Organism: Bos taurus
Source: Gene Ontology annotations
Aspect: biological process
Evidence codes: IBA biological aspect of ancestor; IEA electronic annotation; ISS sequence or structural similarity

Genes annotated directly (7):
- DYNLT1 (dynein light chain Tctex-type 1): involved in, ISS
- ENKD1 (enkurin domain containing 1): involved in, ISS
- GPSM2 (G protein signaling modulator 2): involved in, IBA
- MAPRE1 (microtubule associated protein RP/EB family member 1): involved in, ISS
- NDEL1 (nudE neurodevelopment protein 1 like 1): involved in, IBA
- NSFL1C (NSFL1 cofactor): involved in, IBA; IEA
- SPDL1 (spindle apparatus coiled-coil protein 1): involved in, IBA; IEA; ISS

Genes annotated directly: involved in, IEA (13):
- ARHGEF2 (Rho/Rac guanine nucleotide exchange factor 2)
- GJA1 (gap junction protein alpha 1)
- HDAC3 (histone deacetylase 3)
- HTT (huntingtin)
- KAT5 (lysine acetyltransferase 5)
- MISP
- NDC80 (NDC80 kinetochore complex component)
- NDE1 (nudE neurodevelopment protein 1)
- PAFAH1B1 (platelet activating factor acetylhydrolase 1b regulatory subunit 1)
- PKHD1 (PKHD1 ciliary IPT domain containing fibrocystin/polyductin)
- SAPCD2 (suppressor APC domain containing 2)
- UBXN2B (UBX domain protein 2B)
- ZW10 (zw10 kinetochore protein)

GO term: establishment of mitotic spindle orientation
A cell cycle process that sets the alignment of mitotic spindle relative to other cellular structures.
Identifier: GO:0000132
Synonyms: establishment of spindle orientation involved in mitotic cell cycle; mitotic spindle orientation; orienting of mitotic spindle
Parent terms: is a establishment of mitotic spindle localization; is a establishment of spindle orientation
